Cell type: Naive CD8+ T cell, Undefined, Melanoma
Species: Homo sapiens
Database: CellMarker 2.0
Papers: Single-cell RNA-sequencing analyses identify heterogeneity of CD8+ T cell subpopulations and novel therapy targets in melanoma. Molecular therapy oncolytics 2021 (PMID 33575475) | PD-1 blockade therapy promotes infiltration of tumor-attacking exhausted T cell clonotypes. Cell reports 2022 (PMID 35108529)
Tissue: Undefined
Condition: Melanoma

Marker genes (11):
- CCR7 (C-C motif chemokine receptor 7): experiment (PMID 33575475, 35108529)
- CD4 (CD4 molecule): experiment (PMID 35108529)
- CD8A (CD8 subunit alpha): experiment (PMID 35108529)
- GPR183 (G protein-coupled receptor 183): experiment (PMID 33575475)
- IL7R (interleukin 7 receptor): experiment (PMID 33575475)
- LEF1 (lymphoid enhancer binding factor 1): experiment (PMID 33575475)
- LTB (lymphotoxin beta): experiment (PMID 33575475)
- S100A10 (S100 calcium binding protein A10): experiment (PMID 33575475)
- SATB1 (SATB homeobox 1): experiment (PMID 33575475)
- SELL (selectin L): experiment (PMID 33575475)
- TCF7 (transcription factor 7): experiment (PMID 33575475)
